Gene list: EGO complex
Species: Homo sapiens
Database: Enrichr library Jensen COMPARTMENTS
Set type: proteins located in a subcellular compartment
Resource: http://compartments.jensenlab.org/

Genes (149):
ABCG5, ACVR1B, ADGRL1, AKAP4, ALOX15B, ANGPTL3, ANKRD49, ANXA3, APOC1, BCL2A1, BPIFA1, CBFA2T2, CBR1, CCL7, CD52, CEACAM6, CES1, CFI, CHIT1, CLDN18, COL4A3, CPEB4, CYP11B1, CYP11B2, DEFB4A,
DEGS1, DNAJA3, DUSP6, DYRK1A, EGLN2, EIF2S3, EPHX2, ERG, ETHE1, FABP5, FDFT1, FGF4, FRMD3, GCG, GFI1, GLUL, GNAI2, GNAS, GNRHR, GP5, GPX2, GPX3, GPX5, GPX6, GSR,
GSTA1, GYPE, HAVCR2, HBA1, HOXA10, HOXA5, HSA-MIR-126-3P, HSA-MIR-19A-3P, HSA-MIR-30C-2-3P, IL1R2, IL2RB, IL32, ITPR1, ITSN1, KEL, KNTC1, LTBP3, LTV1, MAGI2, MAN2C1, MAS1L, MEIS1, MIR17HG, MT1X, MTUS1,
MUC17, MYCBP2, MYO9B, MZF1, NPC1L1, NR1H3, NR5A1, OLFM4, OSBP2, OTX2, PAEP, PARD3, PARP2, PBK, PBX1, PGM1, PI4K2A, PIM1, PLEKHF1, PRDM2, PRMT7, PTGIS, PTP4A3, PTPN1, RABAC1,
RALBP1, RCAN1, REG4, RHCE, RNASE2, RRAGA, RRAGC, RUNX1T1, S100A11, S100A12, SCD5, SDR16C5, SEC11A, SEH1L, SELENOP, SELENOS, SEMA3C, SHD, SLC27A5, SLCO4A1, SMS, SPDEF, SQLE, SUCLG1, SYCN,
SYMPK, TBATA, TBX5, THBS2, TMEM50B, TMEM8B, TNFAIP6, TNFRSF10C, TOR1A, TP53, TTC3, TXNRD1, UNC119, VIT, VPS18, VPS39, VSIR, WWOX, XPNPEP1, XRCC2, YBX3, ZBTB18, ZNF513, ZSCAN1
